Organism: Homo sapiens
Source: Harmonizome dataset GO Biological Process Annotations 2025
Set type: biological process
Association: gene-biological process associations from curated gene annotations
Measurement: association by literature curation

Genes (16):
AP2S1 HIP1 HIP1R GAS7 FCHO2 FCHO1 NSG2 CLTC GAK CLTA DNM1 CALY PICALM NSG1 PIK3C2A EPS15

Set: clathrin coat assembly
The process that results in the assembly of clathrin triskelia into the ordered structure known as a clathrin cage. (Gene Ontology, GO_0048268)
Link: http://amigo.geneontology.org/amigo/term/GO:0048268
